Leri-Weill dyschondrosteosis
Xenopus tropicalis, Alliance of Genome Resources disease annotations

An osteochondrodysplasia characterized by abnormal shortening of the forearms and lower legs, abnormal misalignment of the wrist (Madelung deformity of the wrist), and associated short stature and has material basis in heterozygous defects in the pseudoautosomal genes SHOX or SHOXY or by deletion of the SHOX downstream regulatory domain.

Identifier: DOID:0060847
Synonyms: Leri-Weil syndrome; LWD; Léri-Weill dyschondrosteosis
Parent terms: is a osteochondrodysplasia; is a Growth Disorders
Evidence codes: IEA electronic annotation

Associated genes (2):
- shox (SHOX homeobox): implicated via orthology, IEA based on SHOX (Hsa)
- shox2 (SHOX homeobox 2): implicated via orthology, IEA based on Shox2 (Mmu)
